# TESOFENSINE

Organism: Homo sapiens
Source: Probes & Drugs

Targets (4):
- SLC6A2 (solute carrier family 6 member 2): inhibitor; drug target
- SLC6A3 (solute carrier family 6 member 3): inhibitor; drug target
- INSR (insulin receptor): inhibitor
- SLC6A4 (solute carrier family 6 member 4): inhibitor; drug target
